GO term: respiratory electron transport chain
Species: Mus musculus
Database: Gene Ontology annotations
Description: A process in which a series of electron carriers operate together to transfer electrons from donors such as NADH and FADH2 to any of several different terminal electron acceptors to generate a transmembrane electrochemical gradient.
Identifier: GO:0022904
Synonyms: electron transfer
Parent terms: is a electron transport chain; part of cellular respiration
Child terms with annotated genes: aerobic electron transport chain (62); ATP synthesis coupled electron transport (72)
Aspect: biological process
Evidence codes: IBA biological aspect of ancestor; IDA direct assay; IEA electronic annotation; IMP mutant phenotype; ISO sequence orthology; ISS sequence or structural similarity

Genes annotated directly (20):
- Coq7 (demethyl-Q 7): acts upstream of or within, IMP PMID:11585841; IMP PMID:19478076
- Etfa (electron transferring flavoprotein, alpha polypeptide): involved in, IEA; ISO
- Etfb (electron transferring flavoprotein, beta polypeptide): involved in, IEA; ISO
- Gba1 (glucosylceramidase beta 1): acts upstream of or within, IMP PMID:23707074
- Immp2l (IMP2 inner mitochondrial membrane peptidase-like (S. cerevisiae)): acts upstream of or within, IMP PMID:21824519
- mt-Co1 (cytochrome c oxidase I, mitochondrial): involved in, IBA
- Mybbp1a (MYB binding protein (P160) 1a): acts upstream of or within, IDA PMID:14744933
- Ndufa5 (NADH:ubiquinone oxidoreductase subunit A5): acts upstream of or within, IMP PMID:24154540 | involved in, IEA; IBA
- Ndufs4 (NADH:ubiquinone oxidoreductase core subunit S4): involved in, IBA
- Ndufs6 (NADH:ubiquinone oxidoreductase core subunit S6): acts upstream of or within, IMP PMID:22474353
- Pink1 (PTEN induced putative kinase 1): involved in, IMP (occurs in striatum) PMID:18687901
- Plec (plectin): involved in, IMP (occurs in myofibril) PMID:26019234
- Ppargc1a (peroxisome proliferative activated receptor, gamma, coactivator 1 alpha): acts upstream of or within, IDA PMID:14744933
- Pum2 (pumilio RNA-binding family member 2): involved in, IDA PMID:30735131
- Sco2 (SCO2 cytochrome c oxidase assembly protein): acts upstream of or within, IMP PMID:19837698
- Sdha (succinate dehydrogenase complex, subunit A, flavoprotein (Fp)): involved in, ISS; ISO; IEA
- Sdhb (succinate dehydrogenase complex, subunit B, iron sulfur (Ip)): involved in, IBA; ISO; IEA
- Sod2 (superoxide dismutase 2, mitochondrial): acts upstream of or within, IMP PMID:11226230; IMP PMID:19478076
- Uqcrfs1 (ubiquinol-cytochrome c reductase, Rieske iron-sulfur polypeptide 1): involved in, ISS
- Vps54 (VPS54 GARP complex subunit): involved in, IMP PMID:22486171

Genes annotated directly: involved in, IEA (6):
Etfdh mt-Co3 mt-Cytb Aifm2 Aifm1 Pm20d1

Further genes annotated to more specific terms (66):
Bdnf, Bid, Coq9, Cox4i1, Cox4i2, Cox5a, Cox5b, Cox6a1, Cox6a2, Cox7a1, Cox7a2, Cox7a2l, Cox7b, Cox7b2, Cox7c, Cox8a, Cox8b, Cox8c, Cyc1, Cycs, Cyct, Dguok, Dld, Mir451a, Mir451b,
mt-Co2, mt-Nd1, mt-Nd2, mt-Nd3, mt-Nd4, mt-Nd4l, mt-Nd5, mt-Nd6, Mtch2, Ndufa10, Ndufa11, Ndufa12, Ndufa7, Ndufa8, Ndufb2, Ndufb3, Ndufb6, Ndufb8, Ndufb9, Ndufc2, Ndufs1, Ndufs2, Ndufs3, Ndufs7, Ndufs8,
Ndufv1, Ndufv2, Ndufv3, Sdhaf2, Sdhc, Sdhd, Slc25a51, Snca, Uqcc3, Uqcr10, Uqcr11, Uqcrb, Uqcrc1, Uqcrc2, Uqcrh, Uqcrq
